Curated Gene Ontology annotations of one organism
Evidence codes: ISS sequence or structural similarity

fructokinase activity (molecular function, GO:0008865)
- HK2 (Hexokinase-2): enables, ISS

glucokinase activity (molecular function, GO:0004340)
- HK2: enables, ISS

hexokinase activity (molecular function, GO:0004396)
- HK2: enables, ISS

mitochondrial inner membrane (cellular component, GO:0005743)
- MT-CYB (Cytochrome b): located in, ISS

mitochondrial outer membrane (cellular component, GO:0005741)
- HK2: located in, ISS

fructose 6-phosphate metabolic process (biological process, GO:0006002)
- HK2: involved in, ISS

glucose 6-phosphate metabolic process (biological process, GO:0051156)
- HK2: involved in, ISS

Organism: Equus grevyi
